Organism: Arabidopsis thaliana
Source: miEAA, GO Annotations indirect mature

microRNAs (3):
ath-miR160a-5p, ath-miR160b, ath-miR160c-5p

microRNA set: cis-regulatory region sequence-specific DNA binding (GO:0000987)
